GO term: regulation of homologous chromosome segregation
Species: Mus musculus
Database: Gene Ontology annotations
Description: Any process that modulates the rate, frequency, or extent of homologous chromosome segregation, the cell cycle process in which replicated homologous chromosomes are organized and then physically separated and apportioned to two sets during the first division of the meiotic cell cycle. Each replicated chromosome, composed of two sister chromatids, aligns at the cell equator, paired with its homologous partner; this pairing off, referred to as synapsis, permits genetic recombination. One homolog (both sister chromatids) of each morphologic type goes into each of the resulting chromosome sets.
Identifier: GO:0060629
Parent terms: is a regulation of chromosome segregation; is a regulation of reproductive process
Regulates: regulates homologous chromosome segregation
Aspect: biological process
Evidence codes: IMP mutant phenotype; ISO sequence orthology

Genes annotated directly (3):
- Hormad1 (HORMA domain containing 1): involved in, IMP PMID:21079677; IMP PMID:21478856
- Iho1 (interactor of HORMAD1 1): involved in, IMP PMID:27723721
- BC005624 (cDNA sequence BC005624): involved in, ISO
